# detection of temperature stimulus involved in sensory perception of pain

Organism: Homo sapiens
Source: miEAA, miRPathDB GO Biological process mature

microRNAs (3):
- hsa-miR-4710
- hsa-miR-146a-5p
- hsa-miR-126-3p
